Organism: Homo sapiens
Source: Enrichr library MAGMA Drugs and Diseases
Set type: genes mapped to variants associated with a trait
Resource: https://github.com/nybell/drugsets/tree/main/DATA/GENESETS

Genes (9):
PPARG, THRA, SERPINE1, TSHB, NFE2L2, THRB, THBD, AHR, F9

Set: ATC Code H03A
